Organism: Homo sapiens
Source: miEAA, miRPathDB GO Biological process mature

microRNAs (1):
hsa-miR-652-3p

microRNA set: regulation of cell differentiation involved in embryonic placenta development
